Organism: Canis lupus familiaris
Source: Gene Ontology annotations
Aspect: molecular function
Evidence codes: IBA biological aspect of ancestor; IEA electronic annotation

Genes annotated directly (4):
- LOC102156298 (CMP-N-acetylneuraminate-beta-galactosamide-alpha-2,3-sialyltransferase 2-like): enables, IEA
- ST3GAL1 (ST3 beta-galactoside alpha-2,3-sialyltransferase 1): enables, IEA
- ST3GAL2 (ST3 beta-galactoside alpha-2,3-sialyltransferase 2): enables, IEA
- ST3GAL4 (ST3 beta-galactoside alpha-2,3-sialyltransferase 4): enables, IEA; IBA

GO term: beta-D-galactosyl-(1->3)-N-acetyl-beta-D-galactosaminide alpha-2,3- sialyltransferase activity
Catalysis of the reaction: beta-D-galactosyl-(1->3)-N-acetyl-beta-D-galactosaminyl derivative + CMP-N-acetyl-beta-neuraminate = N-acetyl-alpha-neuraminyl-(2->3)-beta-D-galactosyl-(1->3)-N-acetyl-beta-D-galactosaminyl derivative + CMP + H+.
Identifier: GO:0047288
Synonyms: monosialoganglioside sialyltransferase
Parent terms: is a sialyltransferase activity
